# NONHSAG021486

Organism: Homo sapiens
Source: miEAA, NPInter mature

microRNAs (3):
hsa-miR-144-3p hsa-miR-370-3p hsa-miR-493-5p
